Set: HCC1395
Species: Homo sapiens
Database: Harmonizome dataset Achilles Cell Line Gene Essentiality Profiles
Set type: cell line
Association: gene-cell line associations by sensitivity of cell line to gene knockdown
Measurement: relative cell proliferation

Increased fitness (137):
- ZNF462 (zinc finger protein 462)
- ADRA2A (adrenoceptor alpha 2A)
- PSMD9 (proteasome 26S subunit, non-ATPase 9)
- TNFRSF14 (TNF receptor superfamily member 14)
- TBC1D8B (TBC1 domain family member 8B)
- DDX41 (DEAD-box helicase 41)
- HSD11B2 (hydroxysteroid 11-beta dehydrogenase 2)
- RAB5B (RAB5B, member RAS oncogene family)
- LYZL1 (lysozyme like 1)
- MOGAT1 (monoacylglycerol O-acyltransferase 1)
- CYLD (CYLD lysine 63 deubiquitinase)
- AKNA (AT-hook transcription factor)
- LBP (lipopolysaccharide binding protein)
- HNRNPAB (heterogeneous nuclear ribonucleoprotein A/B)
- PRSS30P (serine protease 30, pseudogene)
- ADRB3 (adrenoceptor beta 3)
- CAD (carbamoyl-phosphate synthetase 2, aspartate transcarbamylase, and dihydroorotase)
- IL1B (interleukin 1 beta)
- DOP1A (DOP1 leucine zipper like protein A)
- SP2 (Sp2 transcription factor)
- PLCB4 (phospholipase C beta 4)
- EBAG9 (estrogen receptor binding site associated antigen 9)
- HSD11B1L (hydroxysteroid 11-beta dehydrogenase 1 like)
- CDKN1C (cyclin dependent kinase inhibitor 1C)
- INPP5K (inositol polyphosphate-5-phosphatase K)
- TFDP2 (transcription factor Dp-2)
- TSHZ1 (teashirt zinc finger homeobox 1)
- APOO (apolipoprotein O)
- TRIR (telomerase RNA component interacting RNase)
- GAPDH (glyceraldehyde-3-phosphate dehydrogenase)
- IRGC (immunity related GTPase cinema)
- TRIM26 (tripartite motif containing 26)
- UBQLNL (ubiquilin like)
- SNRPB2 (small nuclear ribonucleoprotein polypeptide B2)
- SRRT (serrate, RNA effector molecule)
- PON2 (paraoxonase 2)
- AIF1L (allograft inflammatory factor 1 like)
- NUCLEOLIN (nucleolin multifunctional protein)
- GAMT (guanidinoacetate N-methyltransferase)
- EPS8 (EGFR pathway substrate 8, signaling adaptor)
- DUSP22 (dual specificity phosphatase 22)
- ZNF566 (zinc finger protein 566)
- ARF5 (ARF GTPase 5)
- GABBR2 (gamma-aminobutyric acid type B receptor subunit 2)
- EPHA4 (EPH receptor A4)
- PAQR6 (progestin and adipoQ receptor family member 6)
- KCNJ11 (potassium inwardly rectifying channel subfamily J member 11)
- GMPS (guanosine monophosphate synthase)
- CTU1 (cytosolic thiouridylase subunit 1)
- GJB1 (gap junction protein beta 1)
- CXCR2 (C-X-C motif chemokine receptor 2)
- SAR1B (secretion associated Ras related GTPase 1B)
- PLPPR1 (phospholipid phosphatase related 1)
- TAMALIN (trafficking regulator and scaffold protein tamalin)
- ARHGEF2 (Rho/Rac guanine nucleotide exchange factor 2)
- FXR2 (FMR1 autosomal homolog 2)
- DHX58 (DExH-box helicase 58)
- WFIKKN2 (WAP, follistatin/kazal, immunoglobulin, kunitz and netrin domain containing 2)
- MED13L (mediator complex subunit 13L)
- ABCC13 (ATP binding cassette subfamily C member 13 (pseudogene))
- GPR19 (G protein-coupled receptor 19)
- CLNS1A (chloride nucleotide-sensitive channel 1A)
- NMBR (neuromedin B receptor)
- GPR183 (G protein-coupled receptor 183)
- FKBP1A (FKBP prolyl isomerase 1A)
- CLCA1 (chloride channel accessory 1)
- CASP5 (caspase 5)
- SHOX2 (SHOX homeobox 2)
- LOC650157
- THPO (thrombopoietin)
- PRSS48 (serine protease 48)
- GIPR (gastric inhibitory polypeptide receptor)
- ABCC8 (ATP binding cassette subfamily C member 8)
- NUDT7 (nudix hydrolase 7)
- SLCO1B1 (solute carrier organic anion transporter family member 1B1)
- RERG (RAS like estrogen regulated growth inhibitor)
- PI4KAP2 (phosphatidylinositol 4-kinase alpha pseudogene 2)
- HAL (histidine ammonia-lyase)
- IKZF5 (IKAROS family zinc finger 5)
- HHAT (hedgehog acyltransferase)
- BMP3 (bone morphogenetic protein 3)
- KLK1 (kallikrein 1)
- ADCY2 (adenylate cyclase 2)
- PDE12 (phosphodiesterase 12)
- CACNA1F (calcium voltage-gated channel subunit alpha1 F)
- KAT5 (lysine acetyltransferase 5)
- DR1 (down-regulator of transcription 1)
- RARRES1 (retinoic acid receptor responder 1)
- DDX21 (DExD-box helicase 21)
- CYP26B1 (cytochrome P450 family 26 subfamily B member 1)
- B3GNT2 (UDP-GlcNAc:betaGal beta-1,3-N-acetylglucosaminyltransferase 2)
- CST3 (cystatin C)
- MED20 (mediator complex subunit 20)
- MBD1 (methyl-CpG binding domain protein 1)
- PMM1 (phosphomannomutase 1)
- DMAP1 (DNA methyltransferase 1 associated protein 1)
- PLA2G2E (phospholipase A2 group IIE)
- SLC35B4 (solute carrier family 35 member B4)
- SLC6A16 (solute carrier family 6 member 16)
- HARS1 (histidyl-tRNA synthetase 1)
- PI4KAP1 (phosphatidylinositol 4-kinase alpha pseudogene 1)
- SBK1 (SH3 domain binding kinase 1)
- KCNJ10 (potassium inwardly rectifying channel subfamily J member 10)
- ACACB (acetyl-CoA carboxylase beta)
- ST6GALNAC2 (ST6 N-acetylgalactosaminide alpha-2,6-sialyltransferase 2)
- PCSK6 (proprotein convertase subtilisin/kexin type 6)
- SLC7A2 (solute carrier family 7 member 2)
- SNRPC (small nuclear ribonucleoprotein polypeptide C)
- SLC4A7 (solute carrier family 4 member 7)
- HCAR1 (hydroxycarboxylic acid receptor 1)
- CCL14 (C-C motif chemokine ligand 14)
- PI4KA (phosphatidylinositol 4-kinase alpha)
- PDCD1 (programmed cell death 1)
- OR2B2 (olfactory receptor family 2 subfamily B member 2)
- PKD2L2 (polycystin 2 like 2, transient receptor potential cation channel)
- RHD (Rh blood group D antigen)
- SLC25A12 (solute carrier family 25 member 12)
- PRKCSH (PRKCSH beta subunit of glucosidase II)
- ABCA5 (ATP binding cassette subfamily A member 5)
- MGP (matrix Gla protein)
- HIBADH (3-hydroxyisobutyrate dehydrogenase)
- KAT7 (lysine acetyltransferase 7)
- USP32 (ubiquitin specific peptidase 32)
- CDK9 (cyclin dependent kinase 9)
- ACLY (ATP citrate lyase)
- TENT4A (terminal nucleotidyltransferase 4A)
- CLEC4F (C-type lectin domain family 4 member F)
- SIRT1 (sirtuin 1)
- MMP27 (matrix metallopeptidase 27)
- PPIL1 (peptidylprolyl isomerase like 1)
- ARHGEF1 (Rho guanine nucleotide exchange factor 1)
- KCTD7 (potassium channel tetramerization domain containing 7)
- PPP1CB (protein phosphatase 1 catalytic subunit beta)
- UBA3 (ubiquitin like modifier activating enzyme 3)
- OR2T4 (olfactory receptor family 2 subfamily T member 4)
- GUCA1A (guanylate cyclase activator 1A)
- DUSP18 (dual specificity phosphatase 18)

Decreased fitness (146):
BCAR3, ZNF600, HMGN2, RABGGTA, PIK3CB, CLASRP, GAK, CLK3, ZNF48, GPAT4, RPGRIP1, CYP4A22, FLG2, MAP3K7, HMGXB4, MAP3K2, SSH3, H2AC4, ALDH7A1, DTNB, IVNS1ABP, TCF20, SLC1A7, PDHA1, DDX3X,
LYRM2, IFNK, SLC35H1, CDKL3, TOPBP1, TTC23, HMGCS2, ECD, DDX17, NDUFV2, RGL4, DCN, GBA1, NDOR1, FANCD2, DRD3, CRCP, RANBP9, ACSL4, ACTR3B, SIRPA, ZNF707, DLD, CSGALNACT1, KCNA1,
PTAFR, PRSS55, ZNF684, PMF1, EMD, RAB1B, PDF, QARS, SULT1A1, SKA2, CUL1, GTF2A1L, SARDH, DDX24, RNH1, ANKRD49, ZIC5, DOCK2, GJC1, RAP1GDS1, TAAR6, ST3GAL5, NAPSA, ATCAY, MON1B,
ADCK5, KRT79, AKT1, UGT1A3, ZNF426, GH2, LIMS1, CSAD, TRAT1, FCER1A, NUP160, MGMT, SOCS6, BBX, APC, SPINK6, RANBP2, FBXO24, DHTKD1, RHOA, POM121C, RAD17, ANAPC5, CNGA1, ZNF322P1,
UQCRC1, SERHL, ARID1A, ADAMTS16, STAT5A, PRSS33, AHR, CSF1, UBE4B, ZNF35, ZNF563, CYB5A, SIN3B, TNPO2, IFNA17, TRAIP, BCL7A, SP8, COPS2, RBM5, FBLN1, DLAT, FABP1, ATP2A2, ICOS,
IFIT3, PCDHB10, NDUFA1, ZNF322, SULT1C4, XPNPEP3, SLC28A2, SRM, SAMD4B, RNF25, MST1R, NRGN, GRAP, ITGAM, ITGAL, NDN, SV2B, CDK6, MARCO, OIP5, CBLB
